Organism: Mus musculus
Source: Enrichr library ESCAPE
Set type: gene sets from embryonic stem cell studies: binding targets, perturbation responses, interactions and screen hits
Resource: http://www.maayanlab.net/ESCAPE/

Genes (1267):
1700003E16Rik, 2510009E07Rik, 2900005J15Rik, 38412, 38605, 4.93E+26, 4632403M07RIK, 4921515A04RIK, 4930447C04Rik, 4930539J05Rik, 4930542C12Rik, 4930599N23Rik, 5330438I03Rik, Grp, 5730596B20Rik, 6030405A18, 9030612E09Rik, 9430077A04Rik, 9630013D21Rik, 9930014A18Rik, A230106N23, A330008L17Rik, A830073O21Rik, AB041550, Abca4,
Abca5, Abcb1a, Dcc, Abhd15, Abhd3, Abhd6, Acan, Ccr9, Acot10, Adam10, Adamts18, Adamts19, Adamts2, Adamts20, Adamts5, Adamts1, Adarb2, Adcy2, Adcy8, Adcy9, Adcyap1r1, Add2, Adgra2, Adgrb2, Adm, Adora1,
Adra1a, Adra1d, Adra2b, Adrb1, Aebp1, AF529169, Agbl2, AI314180, AI851790, Ajm1, Aldh1a2, Alk, Alox12b, Alox15, Alx3, Alx4, Amer2, Angpt1, Ank, Ankrd33b, Ano5, Antxr1, Antxr2, Ap3s1, Apba2,
App, Ar, Arg2, Arhgap20, Arhgap31, Arsb, Arx, Asb13, Asb3, Ascl1, Asic1, Asphd2, Astn2, Atf3, Atg9b, Atoh1, Atoh8, Atp12a, AU040377, Avp, Avpr1a, AW125753, AW146242, AW539457, B3gat2,
B4galnt1, B4galnt2, Bace2, Bach2, Baiap2l1, Barhl1, Barhl2, Barx1, Barx2, BC004044, BC004853, BC014699, BC019755, BC021381, BC021891, BC023818, BC030500, BC034054, BC034068, BC038286, BC038613, BC049816, BC055811, BC057371, BC061194,
BC062109, Bcan, Bcl11a, Bcl2l11, Bcl6b, Bdkrb2, Bdnf, Bend7, Bhlha9, Bhlhe22, Bhlhe23, Bhlhe41, Bicc1, Bmi1, Bmp2k, Bmp3, Bmp4, Bmp6, Bmp7, Bmp8a, Bmper, Brinp1, Bsx, Btg3, Btn1a1,
C130074G19Rik, C1ql1, C1ql3, C1qtnf4, C80913, Ca10, Ca11, Ca4, Ca5b, Ca7, Cabp7, Cacna1e, Cacna1g, Cacna2d3, Cacnb3, Cacng4, Cadm3, Cadps2, Calca, Caln1, Caly, Camk1d, Camk2d, Camkk1, Card10,
Cartpt, Caskin1, Casp12, Casr, Cav1, Cavin1, Cbln2, Cbln4, Cbs, Cbx2, Cbx4, Cbx8, Ccbe1, Ccer1, Cckbr, Ccnd2, Ccr10, Ccser1, Cd14, Cd24a, Cd70, Cd82, Cd83, Cdc50b, Cdc6,
Cdh11, Cdh13, Cdh2, Cdh20, Cdh22, Cdh4, Cdh8, Cdk14, Cdk5r2, Cdkn2a, Cdkn2c, Cds1, Cdx2, Cebpa, Celf4, Celsr2, Cgas, Ch25h, Chchd2, Chgb, Chrd, Chst11, Chst15, Chst2, Chst8,
Cimap1b, Cldn23, Clic6, Clmp, Clstn1, Cnih3, Cnn3, Cnppd1, Cnr1, Cntfr, Cntnap1, Coch, Col12a1, Col15a1, Col19a1, Col26a1, Col27a1, Col2a1, Col4a1, Col4a2, Col8a2, Colec12, Comp, Corin, Cpne7,
Crabp1, Creb1, Creb5, Crhbp, Crhr1, Crmp1, Crnde, Crtc3, Cryba2, Ctif, Cuedc1, Cwh43, Cx3cl1, Cxcl12, Cxcl14, Cxcl16, Cxcl5, Cxcr4, Cxxc4, Cygb, Cyp1b1, Cyp24a1, Cyp26a1, Cyp27b1, D830013H23Rik,
Daam2, Dach1, Dact1, Dbx1, Dcdc2a, Dennd5b, Dgat2, Dio3, Dipk1c, Disc1, Dkk1, Dkk2, Dlk1, Dll1, Dll4, Dlx1, Dlx2, Dlx3, Dlx4, Dmbx1, Dmrt2, Dmrt3, Dmrta1, Dmrta2, Dnaja4,
Dnajb3, Dnajc22, Dpf3, Dpp10, Dpysl4, Dpysl5, Drd4, Drgx, Dtx3l, Duoxa2, Dusp14, Dusp2, Dusp26, Dusp7, E130018O15Rik, E130114P18Rik, E330033J05Rik, Ebf1, Ebf2, Ebf4, Edaradd, Edn1, Eef1a2, Eepd1, Efhd1,
Efna5, Efnb2, Efr3a, Egfr, Egr2, Egr3, Egr4, Elfn1, Elovl4, Emilin2, Emilin3, En1, En2, Eno2, Enpp1, Eomes, Epas1, Epb41l4b, Epc2, Epha5, Epha7, Epha8, Ephb1, Erlec1, Erp29,
Espn, Esrp2, Esx1, Esyt3, Etnk2, Evx1, Evx2, Faah, Fam110c, Fam110d, Fam171b, Fam184b, Fam204a, Fam241a, Fam246a, Fam78a, Faxc, Fbln7, Fbn1, Fbn2, Fev, Fezf2, Ffar4, Fgf11, Fgf15,
Fgf18, Fgf20, Fgf3, Fgf5, Fgf8, Fgf9, Fgfr3, Fgfrl1, Fgl2, Fhl2, Fjx1, Fli1, Flrt2, Flt1, Flt3, Flt4, Fndc4, Foxa1, Foxa2, Foxb2, Foxc1, Foxc2, Foxd1, Foxd4, Foxe1,
Foxe3, Foxf1, Foxf2, Foxl2, Foxq1, Fras1, Frat1, Frmd6, Frzb, Fst, Fstl4, Fxyd7, Fzd1, Fzd10, Fzd2, Fzd3, Fzd6, Fzd7, Fzd8, Gab1, Gab2, Gabra1, Gabra2, Gabra4, Gabra5,
Gabrb1, Gabrb2, Gabrg3, Gad2, Gadd45g, Galnt12, Galnt17, Galnt18, Galnt3, Galnt6, Gata3, Gata4, Gata5, Gata6, Gbx2, Gcgr, Gdf10, Gdf6, Gdf7, Gdnf, Gfra1, Gfra2, Ggn, Ghsr, Gjb2,
Gjd2, Glrb, Gm1833, Gm5089, Gnal, Gnao1, Golim4, Gp5, Gpat3, Gpc5, Gphn, Gpr12, Gpr149, Gpr150, Gpr26, Gpr6, Gpr83, Gprc5b, Gpsm2, Gramd1b, Grem2, Grhl2, Gria2, Grid1, Grid2ip,
Grik1, Grik2, Grin2a, Grin2c, Grk4, Grm1, Grm3, Grm7, Gsc, Gsc2, Gsdmc, Gstm5, Gsx1, Gsx2, Gucy2e, H2-K1, H2-Q1, H2-Q10, H2-Q7, H2-Q8, H2-T3, H2-T3-like, H2ac1, H2bc1, H2bc3,
Hand1, Hapln4, Hdgfl3, Hectd2, Hecw2, Helt, Hes1, Hes5, Hes7, Hey2, Heyl, Hhex, Hhip, Hic1, Hip1, Hipk2, Hivep3, Hlx, Hmga2, Hmx1, Hmx2, Hmx3, Hoxa1, Hoxa10, Hoxa11,
Hoxa13, Hoxa2, Hoxa3, Hoxa4, Hoxa5, Hoxa6, Hoxaas2, Hoxb1, Hoxb13, Hoxb2, Hoxb3, Hoxb4, Hoxb6, Hoxb7, Hoxb8, Hoxc10, Hoxc12, Hoxc4, Hoxc5, Hoxc6, Hoxc9, Hoxd10, Hoxd11, Hoxd13, Hoxd9,
Hpcal4, Hpse, Hr, Hs3st1, Hs3st3b1, Hs6st3, Hsd17b1, Hsf4, Hspa1a, Hspa1b, Hspa1l, Htr1a, Htr1b, Htr1f, Htr5b, Htr6, Htr7, Htra1, Ier5, Ifnlr1, Igf1, Igf2, Igfbp4, Igfbp5, Igfbp6,
Igfbpl1, Ihh, Il15ra, Il17ra, Il6ra, Insm1, Insm2, Irf2, Irf4, Irf5, Irs4, Irx1, Irx2, Irx3, Irx3os, Irx4, Irx5, Isl1, Isl2, Islr2, Itga7, Itpka, Itpr2, Jph1, Jun,
Kazald1, Kbtbd12, Kbtbd2, Kcna1, Kcna2, Kcna3, Kcna5, Kcna6, Kcnab2, Kcnc4, Kcnd2, Kcnf1, Kcnh1, Kcnip4, Kcnj2, Kcnj8, Kcnk12, Kcnk13, Kcnk2, Kcnma1, Kcnq3, Kcns2, Kcns3, Kctd15, Kctd8,
Kif1a, Kif26b, Kirrel3, Klf2, Klhl1, Mafa, Kremen2, Krt12, Krt2, Krt8, Ky, Kyat3, Lats2, Lbh, Lef1, Lepr, Lgr5, LHFP, Lhx2, Lhx3, Lhx5, Lhx6, Lhx8, Limch1, Lmbrd1,
Lmo1, Lmx1a, Lmx1b, LOC218501, LOC385769, LOC386518, LOC432662, LOC432907, LOC433424, LOC434573, LOC436493, LOC544719, LOC544988, LOC546091, LOC546387, LOC73072, Loxl3, Lpar3, Lpl, Lrat, Lratd2, Lrba, Lrfn5, Lrp8, Lrrc8c,
Lrrk1, Lrrn1, Lrrtm1, Lrrtm3, Ltb4r2, Ltbp2, Ltc4s, Luzp2, Ly6h, Lypd1, Lypd3, Lyz1, Lyzl4, Mab21l1, Mab21l2, Macrod2, Mafb, Magel2, Man1c1, Map3k1, Map3k5, Map7d1, Ebf3, Mapt, Marveld3,
Mast1, Matn4, Mc4r, Mdga2, Mef2a, Megf11, Meis1, Meox2, Mesp1, Metrnl, Mfsd2a, MGC62475, MGC68323, Mir9-2hg, Mixl1, Mkx, Mllt3, Mlxipl, Mmp12, Mmp15, Mmp16, Mmp17, Mmp9, Mnx1, Moxd1,
Mpp2, Mpp3, Mrc2, MRG1, Msx1, Msx2, Mtcl3, Mtnr1b, Myod1, N28178, Nab2, Nags, Ndnf, Nebl, Nefl, Nefm, Negr1, Nell1, Neto1, Neurod2, Neurog1, Neurog2, Neurog3, Nfatc1, Nfia,
Nfib, Nfic, Nfil3, Nfix, Nhlh2, Niban1, Nid1, Nin, Nipal4, Nkd1, Nkd2, Nkx1-2, Nkx2-2, Nkx2-3, Nkx2-4, Nkx2-5, Nkx2-6, Nkx2-9, Nkx3-2, Nkx6-1, Nkx6-2, Nmbr, Nmnat2, Nod1, Nog,
Myc, Nol4, Nop14, Notum, Npas1, Npas2, Npas4, Nphp4, Nphs2, Npnt, Nppc, Npr3, Nptx1, Nptx2, Npy, Npy2r, Nr2e1, Nr2f2, Tec, Nrn1, Nrp1, Nrp2, Nrros, Nsg1, Nt5e,
Ntf3, Ntm, Ntn1, Ntn4, Ntrk1, Ntrk2, Ntrk3, Ntsr2, Nxn, Nxph2, Oaf, Ocln, Olig1, Olig2, Olig3, Onecut1, Onecut2, Onecut3, Opcml, Oprd1, Or10c1, Id3, Or4f52, Or4n4, Or56a3,
Or7e174, Osmr, Osr1, Osr2, Otp, Otx1, Otx2, Ovol1, Ovol2, Oxt, P2rx2, P3h2, Pantr1, Paqr4, Paqr9, Parm1, Parp12, Parp9, Pax1, Pax2, Pax3, Pax5, Pax6, Pax7, Pax8,
Pax9, Pcdh1, Pcdh10, Pcdh18, Pcdh7, Pcdh8, Pcdha2, Pcdha3, Pcdha4, Pcdha6, Pcdha7, Pcdhb17, Pcdhb3, Pcdhb8, Pcdhga10, Pcdhga11, Pcdhga12, Pcdhga2, Pcdhga3, Pcdhga4, Pcdhga5, Pcdhga8, Pcdhga9, Pcdhgb2, Pcdhgb5,
Pcdhgb6, Pcdhgb7, Pcdhgc3, Pcdhgc4, Pcdhgc5, Pcsk1, Pcsk5, Pcsk9, Pde3a, Pde4dip, Pdgfra, Pdik1l, Pdx1, Pdzd7, Peg10, Peg12, Peli2, Penk, Pfdn4, Pgr, Phactr1, Phf19, Phlda2, Phldb1, Phox2b,
Pianp, Pik3ap1, Pitx1, Pitx3, Pkib, Pkp1, Plbd1, Plcxd3, Plekhg3, Plk5, Pllp, Plppr1, Plppr5, Plxna4, Plxnc1, Pnmt, Podxl, Podxl2, Rbp4, Pou3f2, Pou3f3, Pou3f4, Pou4f2, Pou4f3, Ppara,
Ppfia2, Ppm1e, Ppm1l, Ppp1r14c, Ppp2r2c, Prag1, Prdm1, Prdm16, Prdm8, Prima1, Prkag2, Prkca, Prkd1, Prkg2, Rax, Prok2, Prokr2, Prox1, Prr35, Prr5l, Prss12, Ptger3, Ptger4, Ptgir, Pth1r,
Pthlh, Ptp4a2, Ptpn13, Ptpro, Ptprt, Ptpru, Ptx3, PUNC, Pxdc1, Pmp22, Pygb, Rab20, Rab38, Rab6b, Ramp2, Rasd1, Rasgrf1, Rasgrf2, Rassf5, Rbmxl1, Rcsd1, Reep1, Rel, Reln, Rem1,
Rgl3, Rgma, Rgs10, Rgs17, Rgs2, Rgs20, Rgs7bp, Rhbdl3, Rheb, Rhod, Rhoj, Rims2, Ripk4, Ripply3, Rnf144b, Rnf150, Rnf220, Rnf227, Rnf24, Ro60, Robo2, Ror2, Ror1, RP23-96I9.2, Rps4l, Rpusd4,
Rrs1, Rspo1, Rtn4r, Rtn4rl1, Rtn4rl2, Rxrg, Ryr2, Samd5, Sarm1, SCA1, Scarf2, Scd1, Scube1, Sdc3, Sdk2, Sel1l3, Sema3a, Sema3c, Sema3d, Sema3e, Sema5b, Sema6a, Sema6d, Serinc2, Serpine2,
Setd7, Sez6, Sez6l, Sfrp1, Sfrp2, Sfrp5, Sgce, Sgip1, Sgk3, Sgpp1, Sh3rf3, Shc3, She, Shh, Shox2, Shtn1, Sidt1, Sim1, Sir2l1, Six1, Six2, Six3, Six3os1, Six6, Skor1,
Slc10a7, Slc13a5, Slc16a11, Slc16a2, Slc16a9, Slc17a6, Slc17a7, Slc1a6, Slc22a21, Slc22a3, Slc22a4, Slc24a2, Slc25a21, Slc25a48, Slc30a2, Slc30a3, Slc32a1, Slc34a2, Slc35f1, Slc38a3, Slc5a12, Slc6a2, Slc6a20a, Slc6a4, Slc7a10,
Slc7a8, Slc9a9, Slco1c1, Slco2a1, Slco3a1, Slfn5, Slit2, Slitrk3, Smarca2, Smoc2, Smo, Smpd1, Snap91, Sncaip, Snph, Snx33, Sobp, Sorcs2, Sowahb, Sox18, Sox21, Sox7, Sox8, Sox9, Sp7,
Sp8, Spock3, Spon1, Spsb1, Spsb4, Sptssb, Srd5a2, Srms, Srsf12, Sstr1, Sstr4, St14, St6gal2, St8sia2, St8sia3, St8sia4, St8sia6, Stac, Stac2, Steap4, Stk10, Stk32b, Stk32c, Stxbp6, Susd6,
Svep1, Sycp1, Syn2, Synpo2l, Syt10, Tacstd2, Tafa3, Tal1, Tal2, Tap2, Tbr1, Tbx15, Tbx18, Tbx2, Tbx20, Tbx3, Tbx4, Tbx5, Tcf21, Tdrd6, Tesc, Tescl, Tfap2b, Tfap2c, Tfap2d,
Tfap2e, Tgfb1, Tgfb2, Tgfbr1, Thbd, Them7, Thpo, Thsd7b, Thy1, Tiam2, Tifa, Tlcd4, Tll1, Tlx1, Tlx2, Tlx3, Tm6sf1, Tmeff2, Tmem114, Tmem116, Tmem121b, Tmem132e, Tmem163, Tmem178, Tmem215,
Tmem229a, TMEM28, Tmigd3, Tmod2, Tmprss2, Tnfaip2, Tnfrsf11a, Tnfrsf19, Tnfrsf1b, Tnfsf11, Tox, Tpm1, Tpm2, Tppp, Traf4, Traf5, Trhde, Tril, Trim44, Trim50, Trim65, Trim9, Trp73, Trpc4, Trpc5,
Trpc6, Trpv4, Tshz1, Ttc39c, Tubb4a, Tulp1, Twist2, U2af2, Ubash3b, Ube2j1, Ube2q2, Uchl5, Ucn, Unc13b, Unc5b, Unc5c, Unc5d, Uncx, Usp44, Ust, Vav3, Vax1, Vax2, Vgll2, Vipr1,
Vstm2b, Vstm4, Vsx1, Vsx2, Vwa2, Vwc2, Wdr54, Wls, Wnt1, Wnt10a, Wnt16, Wnt2, Wnt2b, Wnt3, Wnt3a, Wnt5a, Wnt5b, Wnt6, Wnt7a, Wnt9b, Wrap73, Wt1, Yaf2, Ybx2, Zar1,
Zbtb46, Zbtb7c, Zc3hav1, Zc3hav1l, Zeb2, Zfp467, Zfp469, Zfp503, Zfpm1, Zfpm2, Zic1, Zic2, Zic4, Zmiz1, Znrf4

Gene set: CHiP SUZ12-16625203
Study: PMID:16625203
